# Pancreas Function - Beta Cell

Organism: Homo sapiens
Source: PathWhiz, Enrichment Map gene sets

Genes (19):
ABCC8, ADCY10, CACNA1A, CACNA2D2, CACNB1, CAMKK1, CHRM3, GLP1R, GNAQ, GNB1, GNG2, ITPR3, PLCB1, PRKCA, RAB3A, RAPGEF4, RIMS2, SLC2A2, VAMP2

Identifier: PW122285
